cation binding
Sus scrofa, Gene Ontology annotations

Binding to a cation, a charged atom or group of atoms with a net positive charge.

Identifier: GO:0043169
Parent terms: is a ion binding
Child terms with annotated genes: AMP binding (7); glycine binding (9); spermidine binding (1); thiamine binding (1); thiamine pyrophosphate binding (7); phosphatidylcholine binding (22); choline binding (1); arginine binding (3); dopamine binding (6); acetylcholine binding (5); metal ion binding (2032); serotonin binding (9); epinephrine binding (5); norepinephrine binding (4); L-leucine binding (5); serine binding (1); L-tyrosine binding (2); S-adenosyl-L-methionine binding (16)
Aspect: molecular function
Further genes annotated only to more specific terms: 2099
Evidence codes: IEA electronic annotation

Genes annotated directly: enables, IEA (17):
- AMY2 (amylase, alpha 2B (pancreatic))
- I3LLP2
- I3LSA5
- ILKAP (ILK associated serine/threonine phosphatase)
- LOC100153854 (pancreatic alpha-amylase)
- LOC110258046
- PARN (poly(A)-specific ribonuclease)
- PDP1 (pyruvate dehydrogenase phosphatase catalytic subunit 1)
- PDP2 (pyruvate dehydrogenase phosphatase catalytic subunit 2)
- PPM1A (protein phosphatase, Mg2+/Mn2+ dependent 1A)
- PPM1B (protein phosphatase, Mg2+/Mn2+ dependent 1B)
- PPM1D (protein phosphatase, Mg2+/Mn2+ dependent 1D)
- PPM1E (protein phosphatase, Mg2+/Mn2+ dependent 1E)
- PPM1F (protein phosphatase, Mg2+/Mn2+ dependent 1F)
- PPM1G (protein phosphatase, Mg2+/Mn2+ dependent 1G)
- PPM1K (protein phosphatase, Mg2+/Mn2+ dependent 1K)
- PPM1L (protein phosphatase, Mg2+/Mn2+ dependent 1L)
